GO term: myoblast maturation
Species: Danio rerio
Database: Gene Ontology annotations
Description: A developmental process, independent of morphogenetic (shape) change, that is required for a myoblast to attain its fully functional state. A myoblast is a mononucleate cell type that, by fusion with other myoblasts, gives rise to the myotubes that eventually develop into skeletal muscle fibers.
Identifier: GO:0048628
Parent terms: is a cell maturation; part of myoblast development
Aspect: biological process
Evidence codes: IMP mutant phenotype

Genes annotated directly (1):
- nup210 (nucleoporin 210): acts upstream of or within, IMP PMID:28586646
